Organism: Homo sapiens
Source: GTRD 20.06 (part 5 of 5)
Method: at least one ChIP-seq meta-cluster of the factor in the promoter, -1000 to +100 bp from the transcription start site

Bound genes, continued:
AC100835.1, TAF7, ERF, MLLT3, GLB1, ENSG00000269388, CHKA, C9orf85, MRRF, ENSG00000278144, CNTRL, RMND1, LGALS1, ALG9, C8G, ISLR2, FBXO15, FADD, AC069185.1, TVP23B, TTC31, BRD9, KDM7A, CWF19L1, CDC42BPB,
EDF1, ORC4, ENSG00000100101, LIG4, RPSAP31, PLEKHG1, RGS14, PPFIA2, ZFP64, TICRR, AC027644.3, GGCX, PXMP2, SEMA4C, HSP90B1, DCLRE1C, LZIC, ENSG00000231584, BGN, VAMP3, SERGEF, NT5C3A, SCAP, IRS2, AC073050.1,
GPC2, OPLAH, TMEM123-DT, RPS3A, SARDH, FIBP, TSSK3, TEX38, ENSG00000253669, TMOD3, SLC35F5, WDR6, ANKRD13B, SMARCA2, RABL2A, LRRC75A, ENSG00000259347, DNAH1, RELB, AC005288.1, AFF4, METTL5, H3C6, BMP2, POLG,
ITGB5, ENSG00000256100, NCKAP1, ADRM1, SPAG5, SLC25A36, MAP6D1, FSTL1, CWC15, GZF1, NCR3LG1, RFC2, TMX1, PUM3, POFUT4, MIR4259, AC008572.1, AC139530.1, NDUFAF3, GADD45G, PDHX, TP53TG5, BAG3, AL158071.4, CEP70,
DYNC1LI1, ENSG00000257839, MAP2K4, DHDH, FLNB, SLC25A26, WEE1, MRPS31, ASPHD1, OBI1-AS1, SLC25A13, LINC-PINT, MED13, FBXW2, HADH, STIMATE, BANF1, RHPN1, GLYR1, LMAN2, PI4KB, RAP2C, TTC38, DLL1, ENSG00000225981,
AC092171.4, SNRNP25, DNALI1, DNM2, AP001062.2, PAN2, ARHGEF1, SNX8, ZNF653, G6PC3, AC092295.1, SH3YL1, WTIP, SND1, NXT1, ATP5PF, RANGAP1, AL117335.1, KCND3-AS1, UBE2M, PHKA2, ZNFX1, ENSG00000258653, UBE2F, AC008764.6,
MTFR1L, TMCC2, TUBB6, DAPK3, MAPK6, TSR1, RNASEH1, NRARP, MN1, ENSG00000223475, PLPP5, FAM86JP, SLC20A1, NUDT4, AC068580.1, LSM2, BCRP2, GAL3ST3, NSMCE3, CASP8AP2, CAPN1, NTN4, C18orf54, NFKB1, RNF213,
NPTX2, ENSG00000260282, PCGF3, GORASP1, REEP6, PLEKHA3, UBL5, KCNJ8, AC134682.1, FAAP100, CTTNBP2, ITK, DUSP4, PLCL1, DOK7, ENOSF1, ENSG00000215440, CHCHD4, RAB38, CDC26, ID3, HOXA10, CCDC3, PTTG1, ZNF395,
AL031665.2, GTF2A1, JAKMIP1, ASNS, HNRNPR, AC004803.1, POLR3GL, ISG15, APBA1, DHX33, PURB, GMPR2, PLEKHA5, COL6A4P1, IDNK, ZNF25, UGP2, LTA4H, FLYWCH2, C5orf34, NADSYN1, CLUHP3, SKIL, THOC1, TP53INP1,
PPP1R12C, NDUFV2, CTDSPL2, STAG3, MAPKAPK3, ZCCHC9, MIR4470, PARD3, TES, DHTKD1, ENSG00000245904, OPRM1, CLVS1, ENSG00000271888, RHBDD3, CES2, TM7SF3, AP001046.1, RIMS3, RRBP1, CLN3, XRN1, ICE2, DPM1, NEURL2,
APOLD1, SHF, DLK1, UBE2E2-DT, MAPK12, ENSG00000215067, ZC3H12A, KLHL22, CYSTM1, PPT2-EGFL8, CISH, NUP188, WWOX, BIN1, AHI1-DT, ENSG00000227543, PRDX2, ZEB2, SAT1-DT, PHF7, IRAG1-AS1, RNF25, AK9, PEX3, MPG,
TAGAP-AS1, RORB, PXN-AS1, RAI1, ENSG00000267395, RCE1, MIR199B, SCN7A, ATP2A2, IL12A, AL592301.1, PPP2R3C, CRAMP1, EXOC4, EPHB4, RBAK, SSH2, IL12RB2, WDR48, SEC24B, NOVA1, PLBD1, AC108142.1, DGAT2-DT, MCUR1,
H4C4, SLC38A1, WDFY1, REXO4, NUP133, AADAT, GPSM2, TMEM170B, ORAI3, ENSG00000171570, CIAO3, MIR933, NKX6-1, EP300, CLDN11, MACROD2, VCPIP1, MSANTD3, CEP104, RNF38, MIEF2, TAPT1, ZBTB2, CIDECP1, ARHGEF10,
PORCN, AC068389.2, ENSG00000283430, COG2, BCL3, BFSP1, ERP44, B3GAT1, HCG18, RTN2, RPAP2, PCCA, TMEM87B, SHROOM3, ENSG00000260572, ATG10, UQCRC2, MRPL53, RAB3C, ASXL2, THNSL1, MMAB, COP1, CDS1, PHF2,
SOCS3-DT, HSPE1-MOB4, GDPGP1, LINC01973, DGKD, PCYOX1L, RUNX1T1, RHBDF1, CNOT6L, SS18L1, SIDT2, INTS10, C4orf46, UCP2, TRAK2, PPIEL, SUPT5H, SLC12A6, AKT3, IGBP1, DHX35, ZNF211, DCUN1D1, DBNL, SRRT,
GALK2, MOCS2-DT, SCARNA16, HM13-AS1, BCAS3, AP4B1, RPL9, FAM114A2, MRPL16, LOC124900372, TPRN, CHCHD2, URB1, ISG20L2, SGMS1, ENSG00000233509, KCTD19, KMT2A, SOX18, ATP5F1E, ENSG00000260735, LINC02762, AL512625.2, SPDL1, PHPT1,
RNF34, ENSG00000258186, RHOA, CNN1, AKAIN1, KLHL36, ZNF420, OLFM1, TTC7A, ADAM15, CNOT10, LRIG1, APBA2, RNF175, RPL11, ENSG00000251396, ZNF337, GLI4, FECH, TRIM44, GLRX2, MTHFD1L, ORMDL1, FAM199X, NAA35,
YWHAE, NCSTN, ZCRB1, CACNA1A, STX18, COX7A2, INO80E, TM2D3, ZFP91, KTN1, BBS5, LCTL, DENND5B-AS1, NSUN7, ENSG00000115239, CNDP2, CDC42, MMGT1, GAREM1, CRLF3, ZNF714, AP5S1, AC000403.1, ATP6V0E2, MGRN1,
KCNA5, SOWAHC, DECR2, TWF2-DT, MRM2, ABCE1, CALM1, RETREG1, SOS1, RTRAF, TNS1, AL356441.1, AC130343.2, R3HDM4, SMG8, VGF, RTCB, KLF5, CLEC18B, ZSCAN5A-AS1, PDE7A, PIAS4, LINC01569, ERCC6L2, RBMX,
ENSG00000111850, MCTS2, DCTN2, PPP2R2A, MOXD1, XRCC3, UTP11, MAPK11, SMIM14-DT, HDAC4, LNP1, RAB3IP-DT, BAZ1B, TEKT2, ENSG00000279673, ZFTRAF1, RGCC, SNF8, TNFRSF1A, RIIAD1, RBBP8, MOSPD3, CROCC, IFT140, THEM4,
YTHDF1, EZH1, LRRC8D, VASP, PLA2G6, UBE2B, DHFR2, RELT, TMEM161B-DT, FAM174A-DT, MTMR4, FAM110A, MROH5, ZGPAT, ZNF582, PPP4R3B-DT, LRRC20, MICOS10, ENSG00000272146, JMJD4, ENSG00000224579, TMEM158, ZNF850, CIAPIN1, RMI1,
IVNS1ABP, PRKCI, RNF123, ADAM23, VAMP4, SLC22A5, TMEM30A-DT, ADIPOR1, AC099343.2, ATP6V0D1-DT, TPM3P9, ENSG00000260093, EXPH5, MAP4K3-DT, GPR153, CAPRIN2, TCF25, SSBP2, ENOPH1, PARP11, NAXD, AC021188.1, SNORA50C, ZNF821, FEM1C,
SOX2, CFAP52, SNHG7, AP001107.5, NECAB3, ENSG00000278013, SEC62, AL451085.1, PIK3C2A, ENSG00000255267, LRRC8C, UFL1, TCEANC, UBA2, SIN3B, ENSG00000273184, HELZ, NPTXR, ADISSP, PTCD1, BLOC1S2, SBF2, USP47, PLAGL2, ARHGEF3,
ANKRD13C, NEIL2, HOXB9, PTBP2, ZNF561-AS1, SEL1L, FNDC11, RFXANK, ENSG00000260213, CASP7, LINC00620, MICAL3, VPS35L, RN7SL774P, ZUP1, CHCHD10, PFDN5, ALX4, MED15, ENSG00000255835, FBXO10, ENSG00000262587, ORC1, RPL7, NRG3,
PPP2R5C, SFXN4, ZNF696, KDM4B, KRABD2, ZNF566-AS1, NUDT5, ENSG00000277782, SLC6A6, TAF5L, DPP3, HERC4, ENSG00000267314, SLC38A9, TMEM128, SAE1, HSF1, MIOS, ANKRD33B, DHX40, TIMM21, SOX5, LIAT1, RSBN1, POLR2J2,
AC010913.1, C8orf44, SLC4A2, NRXN1-DT, ENSG00000260729, REXO1, LRIG3, CHSY3, GXYLT2, HTRA2, CFAP43, ATAD1, ENSG00000251322, ENSG00000255864, PODXL2, EMC1, CYCS, MMACHC, TSKU, RAB20, ARHGEF17, PSMA2, MRNIP, KIF9, LPCAT4,
SYCE1L, TMEM144, ANKRD35, WSB1, RPL19, PSIP1, FRS2, FHL3, ENSG00000283332, ARHGEF11, EIF2AK1, SORL1, CILP2, PFN1, PSMD1, HCRT, ARF1, EPS8, TUBB4B, POLR2J4, CCDC157, GNB1L, SSH1, ATXN2-AS, FBXW4,
IQGAP2, CCDC134, GNAI2, ENSG00000230658, ZNF581, BHLHE23, TTI2, PALM, ZNF891, OLFM3, ENSG00000233246, ROR1, MTMR2, RNU12, UFD1-AS1, MIR5695, NRAV, TMEM198B, PHF23, NGRN, SFXN2, TM2D2, CENPN, LMO1, C2orf92,
MIRLET7I, LRRTM1, MRPS31P5, MED6, C6orf89, ENSG00000256594, RIMKLA, TMEM183A, CHD9, CTNNBL1, RRN3, OSTM1, NMT2, AMOT, MRPL24, C20orf96, GDPD2, CEL, TPD52L2, DPY19L2P1, MBD6, RBM26, FOXO3, ENSG00000271991, RAB3IP,
RAD23B, GABRB2, SMC2, NFXL1, TXNL4B, UQCR11, NOCT, CDK4, SMPD4, SYF2, PIP5K1C, C11orf96, TRIP11, WWTR1-AS1, NCKAP5-AS2, SERPINE2, POMT2, FBF1, SBNO1-AS1, RMC1, TPT1, ITPRIPL1, YIPF2, SLC71A3P, EPM2AIP1,
DENND6A-DT, ENSG00000260493, FAM120C, EIF4A1, TUBGCP3, ENSG00000270024, NSA2, RFX5-AS1, PEX10, CEMIP, CPLX3, ENSG00000261420, ENSG00000141979, C22orf39, CPEB1, LYNX1, CTDSPL, ACTL6B, ENSG00000272662, ENSG00000231188, RNF215, MEG3, PKD1P6, ENSG00000270604, ABCA3,
MRPS35, FAM133B, ACOT7, RPS20, LOC124907890, XPR1, SYNDIG1L, TSSC4, RPRM, ENSG00000283208, RNASEH1-DT, EMC2, LCDR, TRIM33, NARS1, RNF31, MIR5696, RMDN3, CDK5RAP2, SRSF11, ADA, ENSG00000247699, LOC100996437, TMEM47, LYAR,
CLNS1A, RASGEF1C, LINC01962, SF3B6, FHIP1A, WFDC1, AIDA, AHCYL1, ROCK1P1, SLC25A25, HS3ST4, TRIM28, LINC02166, PCDH10, SNX24, UBE2N, RAD9B, TCN2, GIPC1, AC079305.1, QSOX1, UBE2Q1, RING1, BRPF1, ACAT2,
KLHL26, ZFAND3, DCLK1, CLDN6, AC018730.1, POGLUT2, MARCHF8, GTF3C5, AC068205.1, ITGB8, BRD4, NDUFA9, CZIB, ENPP5, MIR3190, DNAL1, SNRNP200, PTGFRN, TRMT112, SLC9A7, VRTN, ZNF892, AL031848.1, NAMPT, SAP18,
HOXA2, GALNT18, IQUB, LIN54, TSC2, NAF1, TRAPPC3, ENSG00000237276, DAGLA, NAGPA, STEAP2, ZFHX4, SH3GL1, AC083843.2, AL049597.2, B3GALT5, NFE2L1-DT, HSPA4, MARCHF10-AS1, ENSG00000225173, SNAPC1, KIF5C, AL137802.2, RCAN3, SMCHD1,
DNM1, TNFRSF21, SRP68, PEX1, PPM1D, PSMC1, RFX3, HTT-AS, AXIN1, SFRP2, ECHDC1, MAGEH1, ENSG00000276991, TK1, CHMP2A, AC016773.1, SNRPB, NUP42, CYP51A1, AC011815.1, MEAF6, ENSG00000257252, LEO1, THAP3, MACROH2A2,
CHAF1B, DYNC1LI2-DT, JAK1, Y_RNA, RBAK-RBAKDN, MED26, NEFM, LOC107986277, NF2, LZTS1, CCDC88C, RNF20, EPHA3, SNORA57, MTSS1, TMEM44, MFSD1, AP001107.2, ZNF70, PRELID3B, WDR74, AL162231.2, ACACB, HEY2-AS1, ODC1,
IQGAP1, SMG9, FIGNL2-DT, TCF7, C10orf88, KRTCAP3, ARID3A, SLC45A3, ENSG00000259784, TSEN15, ENSG00000254670, CBR3-AS1, ENSG00000259943, DKKL1, ZDHHC6, PSENEN, COMMD7, RAD21-AS1, ENSG00000273270, SPIN1, KCNJ11, TMEM184B, AC027031.2, SLC8B1, TTC13,
PALM3, LURAP1, MPLKIP, TMEM145, MEGF9, MIF4GD-DT, STX6, PFDN2, HTATSF1, ENSG00000272459, SLC7A2, PPP1R9A, RSPH1, GXYLT1, RAB11FIP1, CCDC137, BTG2, GAB2, AMER1, GATA3-AS1, CRLS1, E2F1, CDK2AP2, MAML1, FKBP10,
RECQL, RAD51, STXBP5-AS1, ID1, IGSF11, PRMT9, RPL35A, PARP3, MRPS9, PFKM, CDIP1, AC092675.2, MICOS13, C2orf42, MRAS, SLC18A2, HS2ST1, CFAP119, LMO3, NPM3, RALBP1, GPHRA, POMC, RAET1K, SDHC,
ALG10, POLR2J2-UPK3BL1, PARP2, SPSB4, EEF1A1, RALB, SMNDC1, ST7L, SFR1, METAP1, VIM-AS1, CTNNA1-AS1, UCKL1, RP9P, HIKESHI, PTOV1-AS1, USP36, EAF2, GTF2IP12, NMNAT3, MIR2113HG, MTFMT, PTPN4, SNHG20, ATPAF2,
NCLN, H3C11, ENSG00000176933, TMEM63B, TACC1, CHCT1, DNAAF8, KREMEN2, ATP8B3, NCOR1, ELAPOR1, ARAF, INPP5A, ENSG00000229792, FBXL9P, MANSC1, MOB1B, NDUFA11, ZBTB43, PUSL1, STAT3, TAOK2, ENSG00000269139, POFUT1, LINC01558,
PITX3, AP3D1, RN7SL832P, ENSG00000250343, BSDC1, OTULIN-DT, MIR193BHG, LEPROTL1, GPS2, HTRA1, AFF1, GJC1, MOCS3, EIF5B, ZFYVE27, ZNF430, SCN1B, PLA2G4C, ARHGEF4, MZT2A, DUSP3, CNOT1, TRIM56, CDCA8, SPDYA,
SLC29A1, GLUD1P3, MATN1-AS1, FUZ, ENSG00000215154, CALCR, ECE2, PGM2, Z93241.1, U2AF2, RAB28, MRPL54, SCYL3, TNFSF12, LOC124905134, MRPS33, GOSR1, NUDT1, LYPLA2, CSHL1, GTF2H1, RNPS1, CCAR2, RSPH3, FAM117A,
HDAC11, GPD1L, LINC00662, GTF2F1, ADH5, PIGP, CFAP276, SART3, ENO1-AS1, PPP2R1B, ZDBF2, MYO7A, RBM48, ENSG00000273674, GOLGA7B, PPM1B, KIRREL1, CBLN3, CFAP97, RIT1, PLD5, FBLN7, KLHL28, KREMEN1, DSCC1,
LOC124904695, DYNC2I2, LNC-LBCS, COX4I1, PRIMA1, TSC22D1, ENSG00000229766, PURA, STMP1, LOC105370941, RCHY1, AL591845.1, DNAJB1, FZD6, IARS1, ZNF143, PKMYT1, VARS2, SNX11, HES6, CNOT9, MIR584, ENSG00000255145, SMURF2, STKLD1,
ENSG00000214439, DDX54, CAT, ENY2, OSGEPL1-AS1, MRTFB, AC104662.2, ZNF354B, KDM3A, NIT2, CA11, DDHD1-DT, THYN1, ZKSCAN7, EIF4A2, ARF5, AC084125.1, SNORD101, C16orf95, LINC01229, LCMT2, LOC100652758, ENSG00000283321, CLCNKB, HCFC1,
GFRA1, PLBD2, ETV2, DOT1L, TUBGCP4, ANAPC13, ZNF345, MROH8, ENSG00000231154, EDC4, ZNF785, CRYM, WASHC2C, ENSG00000225407, COMMD10, SNX16, B3GNT8, PKIG, LOC105369167, ENSG00000258101, LYPD6, CCNQ, PBX2, ENSG00000265451, PAQR3,
LRCH1, SEPTIN9, ANKRD13D, MSH3, SMCO4, FICD, RASSF10, AL583722.2, SEC24C, KIF3C, PPP1R3C, ENSG00000234336, ZBTB35, DHRS13, POLR2M, SMG7, ADAMTS12, PI4KA, HMGN2, TSPAN14, ZFC3H1, MTRF1L, CNIH3, ZFP30, SPATA7,
GPR161, PSD3, CDC6, DFFA, CCDC174, PTPN13, ENSG00000274605, FYTTD1, EHD1, VPS29, ENSG00000260285, DOP1B, CTSV, NMRK1, ELOVL4, HARS2, DCTN4, CYB5B, FTSJ1, ZBTB40, EBPL, NSMF, GRAMD4, MAN1B1, VPS26A,
PLEKHG2, ANKRD13C-DT, NCOA7, OSBP2, RNH1, CYLD, EFEMP2, SNCA, LOC124903670, AEBP1, NAMPT-AS1, DENND3-AS1, ENTPD7, ENSG00000237517, HSPA5-DT, ITSN2, CDK19, MLF2, CCNJL, MIS18A, MIB1, COX17, BCL7A, PLIN2, IRF3,
CELF6, COMT, POLR1B, ARMC7, ANAPC1, EBLN3P, ZCCHC7, RNF149, ZEB1, ZMAT4, ECE1, TEKT3, EPC1, RPL26L1-AS1, FEN1, SNAPC3, AC147067.1, OGT, CROT, GOT1-DT, ZFP28-DT, PRADC1, PATJ, RNU7-160P, PIGM,
EPHX2, TSC22D2, AC018521.4, APBB3, MFNG, ANAPC15, AUH, SLC38A6, PPP3CB, GORAB-AS1, EIF4E2, EPB41L2, IRF2BP1, INTS6L-AS1, UBA3, MYO1B-AS1, ZDHHC24, ENSG00000256742, PRNP, MAOB, UBAC1, TMEM87A, LDLRAP1, APAF1, SPTBN4,
ZFAND3-DT, TRAPPC14, TTC7B, ZNF385D, MON1B, UST, SENP7, GNB5, NOD1, TTYH1, KIF13A, LINC03065, DHFR, RPP38, CCDC15, SLC9A1, BID, ZSCAN9, KRTAP5-AS1, PDHA1, SLC12A4, EXT2, ATXN10, DLGAP1, POM121,
CILK1, TRAK1, GTF2H5, TOMM20, YES1, TRIB2, TLCD3A, KCNH7, ZIC1, TAFA5, FAM221A, EIF2AK3-DT, HNRNPK, KIF2A, B4GALT1, ST3GAL1, KIAA0232, MRPL28, FKBP3, LSM7, GSR, RICTOR, ABRAXAS2, MAPK15, VPS36,
ZCCHC14, SOX6, NRG1, CD164, DPH7, Z82214.1, GNL3L, ENSG00000212127, RPL35, SEL1L3, FIZ1, STOML2, RNFT1-DT, PELP1, RHOG, ADNP, ZNF143-AS1, ENSG00000230091, CHRNB2, NFKB2, ARL3, NDUFS2, ENSG00000274922, FAM181B, MARCHF6,
GK5, KIF5A, KPNA5, CSRP1, PAK1, ARHGAP19, ENSG00000237980, CDKN1A, SMAP2, MKLN1, NMD3, GYS1, NEURL1, PEX5, ZFYVE26, ESYT2, AC026471.1, SH2B1, MDK, NLRP14, RBM7, DDB2, NQO2, STX1A, ZNF185,
ENSG00000268186, TPP2, DPM2, LNX2, GNPDA2, H1-9P, TCTN2, MIR210, LRRC59, PSMD14-DT, CD2AP, HMCN1, LUC7L, PIK3CA, PTDSS1, ENSG00000257800, TMEM179, CELSR3, INSC, SUGP1, LINC00886, EFCAB14, MUL1, GTF2H3, C21orf58,
SHKBP1, PHYHIPL, GRK6, AC231533.1, ENSG00000273167, CORO1C, METAP1D, PDXK, PFKFB3-AS1, ENSG00000144455, CXXC5-AS1, AP3S2, TKT, AC008060.2, SEC23IP, U2SURP, SOS2, CAPS2, ENSG00000272931, LSM1, SNX19, PPP1CA, NQO2-AS1, CPM, AGK,
GLMN, ENSG00000271200, INTS9, PSTPIP2, KCNC4-DT, ZMAT5, HNRNPH2, MALSU1, WDR26, AC007250.1, UBXN2B, BX255925.1, ARHGDIA, SLC37A4, HCG25, PDE9A, NDUFAF5, TSNAX-DT, KIF20B, ENSG00000145979, LOC101929657, MRPL13, DENND4B, PLEKHO2, ENSG00000245281,
IMP3, SCLY, PSMD13, MSRA, RMP64, TOP6BL, DDX10, MFF-DT, EMB, ENSG00000116957, NPHS1, SENP2, ZDHHC12, SPTSSA, IRS1, EFNA3, PLIN5, AC005786.2, MIR4479, LIMD1, TSC22D4, STK26, ALK, FAM86C2P, ALDOC,
ZNF496, RBM10, CD82, SLC43A2, KCNIP1, RASGRP2, PRMT5, TIPE1, MAOA, NORAD, PABPC4, SH2D6, SLC26A2, AC068790.6, TCF3, EFCAB11, DUSP15, NOX4, DPH2, ACADS, GPR63, NDST1, ZNF827, YDJC, EXO1,
ENSG00000271138, USP28, TUBA4A, PPARD, PCDH1, SIRT6, DDX19A, ENSG00000196826, TSPAN31, TMEM14C, NDUFA3, BNIP2, CDK5RAP3, ENSG00000240050, SPRING1, SIRT5, UBL3, RANBP9, DDIT4, ALAS1, KCTD2, ENSG00000224128, CTDNEP1, ATP1A3, PSMA5,
ADPRS, RPS21-DT, ENSG00000267278, TOE1, DNAJC24, JPT1, TMEM41B, ENSG00000259843, ENSG00000236514, ITPKB, ARL10, FTH1, TUBA1B, GSDME, RALGDS, STK16, ENSG00000280053, PAQR8, REEP2, C22orf46P, HILPDA, ATM, NSUN3, FGF14-IT1, SREBF2,
ENSG00000269755, NCOA5, AC009126.1, ZNF497, CDC27, SDHB, TRIM13, MSH6, DCAF11, ENSG00000249141, GOLIM4, PEX5L, LRAT, CYTH2, PPP1R9B, ZNF500, HYMAI, RPL37A, PAXIP1-DT, H6PD, DFFB, BNIP1, EIF3E, CMAS, NTN3,
COPS8, TMEM248, ENSG00000269859, MFAP4, NSRP1, ENSG00000278905, ENSG00000239500, RAB3GAP2, SNUPN, ZDHHC2, SLC50A1, PBK, FBXW7, TMEM263, DBI, RNU6-2, NHLRC1, SNAP91, DNAAF9, SLC25A33, ZNF91, MTERF1, TRMT10C, UBE2V1, MLXIP,
GPR19, NME7, AKAP10, MFSD8, ENSG00000238058, ZNF75A, NEDD1, SRD5A3, INHBA, AC012485.1, SPMIP4, RNF130, SLC38A10, BMP4, ENSG00000269476, PABPC1, CDC73, APLP1, GLG1, HEATR5A-DT, MIR130AHG, DPYD, YPEL2, ZNF425, AC145285.3,
FBXL2, ENSG00000260526, LOC105372705, ENSG00000229715, ALG3, REPIN1, CHGA, CHML, AP4M1, BMP2K, ODAD3, ENSG00000241990, NECTIN3, KIF16B, KLHL7, WDR19, GRIA2, DMAC2, ADM, WHR1, ELAVL2, PEA15-AS1, ZNF774, PPP1R42, RPL30,
PSMA7, RNU2-2, LRRN1, ABI1, TP53I3, CNTROB, ARHGAP21, ABCD3, SORD, ZFAT, GNG4, PIP4P1, ENSG00000255872, ENSG00000280233, MEF2D, OXLD1, BCAP29, AL121987.1, CCPG1, GIT1, FBXW11, LOC105371062, PODXL, ENSG00000249085, STK38,
LOC124900217, AC139149.1, SH3PXD2B, NAT9, ENSG00000269473, DRC10, CAMSAP1, USP54, ONECUT1, SNX2, BRAF, ENSG00000247735, SELENOW, FCF1, ZNF740, LSM8, RNU7-27P, GTF2H2C, RCOR3, ATOSA, DNAAF1, CC2D1B, GTF2IP4, C1QTNF6, C1QL1,
FASTKD1, MIDN, CREB5, ZDHHC15, STAG2, THAP9, AC015813.4, SH3TC2-DT, DPYSL5, MEGF6, CTIF, MRPL33, PRR3, APBB1, SLX9, HSPA8, ANKDD1A, EEF2KMT, SGCE, LRRC28, ENSG00000213160, ZNF101, CHPT1, GCC2-AS1, ENSG00000253618,
IPO9-AS1, STAG3L3, ARHGAP11B-DT, SDC1, CCNO-DT, LRRC8A, TAF1B, KCMF1, BZW2, TNFAIP2, MBP, TMEM79, SYNGR1, AC008115.1, TRPS1, ENSG00000272282, AL596094.1, CCDC183, DICER1-AS1, EIF4G3, ENSG00000270344, SLC8A1, ISOC1, LINC01779, PSMC6,
ZNF833P, GPHRB, SEC23A-AS1, METTL2B, MTCL2, RPL38, USP27X, PGRMC1, NKILA, PRPF40A, TGFB1I1, RAB2A, RSRC2, RPL23AP5, WDR35, CNGA4, ENSG00000260081, GON7, ENSG00000273249, SARNP, EPHB1, FCSK, ADPGK, SLC2A3, SERAC1,
ORMDL2, HUS1, RGS16, GRM2, VWCE, LINC01511, CFAP77, SELENOOLP, LEMD1, TRIOBP, CKAP2, SMIM2-AS1, RPL39L, AC110285.6, ZNF226, CAV2-DT, ENSG00000258982, KARS1, DENND6B, SYDE2, EMC1-AS1, NCAPG2, SUSD4, PCYT1A, PKP4,
PLEKHF2, CDKL2, AK4, LINC00471, POLR3C, TXNRD3, PRR7, PAX2, UTP23, SSU72-AS1, ZNF627, VMA21, ENSG00000279073, AC010735.2, DDX39B, RPS27, HMGB3, CPEB2, TMEM186, C10orf95-AS1, PER1, DNAJC2, ENSG00000250299, ADAMTS3, FAM133A,
RPL32, FRS3, PBX1, MIR1915HG, KLF11, ITGB4, TMUB1, MROH1, PCCB, MAGOH-DT, ARVCF, AC092720.1, LINC02018, PORCN-DT, ATF4, OPRL1, MAPK3, ZNF250, SNRPE, EIF3B, TMSB15A, ITFG2-AS1, MIR4521, RBMXL1, SCAND1,
RBM14-RBM4, GPR6, KMT5B, SP9, CDK5R1, TRAFD1, MRPS15, WDR62, SNHG19, PLEKHA4, SNAI2, OTUD6B, RUSF1-DT, ZNF875, PHAF1, CST3, SLC60A2-DT, H4C1, FAM204A, GOLT1B, AC022146.2, ACTN2, CTNND2, TELO2, COL4A1,
RBM42, LIMA1, INTS6, GOLGA8A, LINC02693, ZNF32, HSD17B11, SPACA9, AC074032.1, TLE1-DT, ENSG00000267047, ENSG00000237797, SCO1, STOM, UBL7-DT, LIPT2, ZDHHC8, MTMR14, ZKSCAN4, INPP4A, BMS1P4, LSM10, DNASE2, MAP2K1, XYLT1,
ENSG00000272980, LPXN, ENSG00000240063, LOC101929609, MXRA8, TTLL4, TMEM150A, SARAF, MRPS22, SAR1A, ZNF513, TANK, NCAN, NF1, LIN7C, APCDD1, EPG5, AZI2, WASL-DT, SPAG9, SMARCE1, TYW5, KLF14, ZNF791, ERMP1,
SLX4IP, AC126763.1, PLCD3, DSE, CHKB, NDUFA8, PARS2, NAB1, UBA52, HACD2, SNORD54, PCBP3, MMD, ENSG00000272502, WWC2, CDH3-AS1, ANKRD17, MAN2C1, ZNF207, ZNF646, DIAPH3, ENSG00000232098, GTPBP1, STAT5B, ACTN3,
NR4A1, STK10, TUBGCP5, TEAD2, THADA, TRIR, MEN1, DLK2, PGM2L1, ENSG00000228350, ENSG00000260537, ARHGEF9, BDP1, RPL17, PPP2R2D, PTH1R, CLTC, KIF18A, ROBO3, CACUL1, KCNIP4, KIF26A, MIR6068, SPECC1, STK17B,
CBX6, H2BC17, TMEM14B, SAAL1, SAC3D1, FAM21EP, MTA2, TBC1D13, CLUH, DDX25, ZNF503-AS2, FEM1A, TMEM253, TMA7, CHFR, ZBTB16, MAPK6-DT, RBM26-AS1, TOX, UNC79, RPS2, EMC7, MAU2, NXNL2, NUP62,
HOXA4, DPP4, ZNF160, HMGCL, NALCN, HEMK1, SMIM26, NEK3, ZNF221, GCDH, PDLIM2, PSMB6, TSSK6, LPP-AS2, DHX32, ZFYVE16, VAX2, ENSG00000227438, TPMT, RASL10B, AC008738.1, MRPS27, ASPHD2, PPOX, ZNF652,
RND1, AL442128.2, SIGIRR, ENSG00000261202, ZNF180, ERCC6, UNC119B, LINC01664, DCLRE1A, AC007881.3, TRPC1, SYVN1, LINC02028, H4C12, SHANK1, CSKMT, NEMP2, PLXNB2, CFAP54, TNNT1, STAP2, BRD1, FAXDC2, N4BP1, STK36,
SOCS1, ZNF92, HMGA2, CMC1, PNKP, LRRC4B, ACER2, AL512604.3, AL365295.1, YIPF1, CLDND1, ZBTB26, SINHCAF, CCNI, AL096869.3, MAPK14, HEATR5A, NKAIN1, MYO1B, BAZ2B, DPH5-DT, PTGES3, ZNF691, ADAMTSL5, STK17A,
SEC22A, ENSG00000269307, PPP1R1C, UNC5D, PCDH18, CISD1, ZNF286B, MTF1, NOTCH2, HDAC11-AS1, ETV6, PRMT1, ZNF121, CFAP184, METTL14-DT, GPS1, MAFTRR, JMJD7, PML, RNF13, ATPAF1, GLA, ZNF782, IFT20, CORO7-PAM16,
LOC124902453, ENO3, MARK2, NBPF9, ADAR, RPS21, UBXN1, ZNF440, CDKN1B, HDAC4-AS1, PLXNB1, TMEFF2, PHYHIP, TMEM167B, MAMLD1, PTPRN2, RUNX2, LRP6, DPY19L2P3, LRRC3-DT, AKAP8L, ZNF442, NTF4, LOC730098, ARL6IP1,
C1orf21, ZNF195, SLC35A4, MTRES1, TRNAU1AP, LINC00339, ZNF385A, MRPS14, PDLIM3, CCND2, CHERP, ENSG00000231770, IRAK4, ENSG00000259595, PICALM, ENSG00000228624, ENSG00000273217, FHL1P1, MINDY2-DT, AL160006.1, C4orf36, LRPPRC, GAPVD1, HAGH, PABPC1L,
NODAL, AVPI1, CUL7, ENSG00000267751, SALL3, NXT2, MRPL2, SENP6, ACVR2A, SLC30A5, MCC, NEIL1, AC242426.2, CA14, CKAP2L, DVL1, LOC105371735, TRMT10A, MYCBP2, HBEGF, HSD17B7P2, MMP2, RCC1L, RPUSD3, GABPB2,
EPB41L1, SLC48A1, CDON, YWHAH, AC104985.2, AC007663.3, NSG2, PAX3, EN2-DT, TARBP1, B3GALT9, LETM1, ZNF816, SOCS5, MAN1C1, HIP1R, TAPT1-AS1, ZNF668, NCK1, EFHD2, RAP2B, ENSG00000226386, ADGB, NDE1, N4BP2,
GLRA1, HAS3, CNTD1, MTPN, NEK9, ATP2B2, C1orf53, NAGLU, SRSF7, SLK, NR2F6, SRCAP, MIAT, LCORL, MRPL47, FGF12, HOOK2, SCRT1, JOSD2, AC114956.1, ACTG1, AGPAT2, GATAD2A, ASCC2, ZNF133,
PER3, CBX3, RCOR1, EML1, GSK3B, BABAM2, SLC10A3, ETFRF1, CXXC4, PGP, FAHD2A, GOLPH3, MAP1B, CCR10, MACO1, ZNF512B, KCTD10, TMEM208, DDIAS, ENSG00000243766, PRPF18, COX6B1, TMEM41A, TNNC2, MIR9-3HG,
GRTP1, LINC01409, SCRN1, TMC7, DOK4, LENG8-AS1, TTC5, DCUN1D3, CREBZF, PRXL2A, MTMR9, PANK3, RB1, NFKBIE, ZSCAN21, MAIP1, TMEM134, ST20-MTHFS, EHMT1, DPP10, GRIA1, DIMT1, FAM218A, AKAP1-DT, NAPA,
N4BP3, FAM131B-AS2, RPH3AL, GABBR1, ENSG00000249572, TRAPPC6A, BCL2L1, SELENOO, ARHGEF37, TESK1, LOC124904154, RRAGC-DT, FUT9, CENPC, SLC7A6OS, ENSG00000186448, FAM222A, BPTF, SWI5, ANKRD23, ZNRF1, PEX39, DNPEP, PROSER2-AS1, PYGB,
SMG7-AS1, PRPSAP2, ATN1, HPS4, XRCC4, CFL1, CNTFR, LLGL1, SCMH1, PDK3, STK24, BMAL1, TTC36-AS1, SLC68A1, HDX, SLC46A3, ATXN3, RRP1B, PRR14L, AC112907.3, MON2, MTRF1, UBE4A, LOC105369728, KRABD5,
DOCK11, ENSG00000240429, EFNA2, CEP41, POP7, KNSTRN, CHADL, MTBP, ANAPC11, PTGIS, FADS1, ENSG00000255292, ZNF354A, AC243547.2, TOX2, ENSG00000255121, UQCC6, ENSG00000261439, VPS11, PUS1, ECSIT, ZC2HC1C, INTS4, B4GALNT4, NPRL3,
MED23, ECI1, ENSG00000227671, MMRN2, SLC12A9-AS1, DMAC2L, LEMD2, TTC27, ZYX, MARK4, NBPF25P, GUCY1B1, GYG1, WHAMM, ENSG00000220804, SPHK1, USP30, RHBDD2, DALRD3, ENSG00000261242, COX14, CENATAC, RSRP1, SLC35H1, ATP11B,
ENSG00000270299, ENSG00000256646, ENSG00000260342, MYL11, TSTD2, TIMM10, RPS23, PIGK, BICC1, SPAG4, SNORD13, TSPAN5, ENSG00000272721, TEKT1, NMU, GRIK4, ENSG00000206417, TM9SF1, IRF2, ERAL1, HEXIM1, BIK, LOC105372165, CCDC7, RPP30,
ENSG00000228709, TRPC4, EVA1A, DNAH7, ALDH2, LINC00473, AGO2, ATP5PO, PPM1N, LNPEP, BRF1, NCAPD2, SPRY1, MTM1, HMGN4, SCPEP1, SELENOS, ANAPC2, SNX17, TAF9, ENSG00000280530, PPM1H, LYPD1, BOLA1, TCEA1,
ENSG00000272969, SPATA4, ACTR10, LAMP1, MYL6B, TMEM102, SLC7A6, TAF10, CMTM4, ZSCAN2, PPP1R3F, GDF11, TTC21B, KIFC2, BAZ2A, DNAJB11, FOXP1, HDDC3, TPM1, C8orf82, ENSG00000242242, SUPT20H, NOL4L, PAWRP1, ZNF319,
LOC124902108, ACYP2, PRKRA, MCPH1-DT, ENSG00000249898, RNF41, ZNF841, ARHGEF4-AS1, HSPB1, CDAN1, CYB5R5, COX10-DT

Factor: FGFR1 (fibroblast growth factor receptor 1)
